Organism: Homo sapiens
Source: miEAA, NPInter mature

microRNAs (49):
- hsa-miR-30e-3p
- hsa-miR-1178-3p
- hsa-miR-1225-3p
- hsa-miR-1231
- hsa-miR-1324
- hsa-miR-1184
- hsa-miR-221-3p
- hsa-miR-548p
- hsa-miR-339-5p
- hsa-miR-4269
- hsa-miR-367-3p
- hsa-miR-196a-3p
- hsa-miR-3162-5p
- hsa-miR-145-3p
- hsa-miR-30a-3p
- hsa-miR-222-3p
- hsa-miR-1267
- hsa-miR-363-3p
- hsa-miR-185-3p
- hsa-miR-193b-3p
- hsa-miR-615-3p
- hsa-miR-490-3p
- hsa-miR-154-3p
- hsa-miR-382-5p
- hsa-miR-4458
- hsa-miR-32-3p
- hsa-miR-363-5p
- hsa-miR-1262
- hsa-miR-4277
- hsa-miR-92b-3p
- hsa-miR-3199
- hsa-miR-25-3p
- hsa-miR-875-3p
- hsa-miR-370-3p
- hsa-miR-212-5p
- hsa-miR-92a-1-5p
- hsa-miR-4267
- hsa-miR-132-3p
- hsa-miR-98-5p
- hsa-miR-1910-5p
- hsa-miR-526b-3p
- hsa-miR-302a-3p
- hsa-miR-708-3p
- hsa-miR-4500
- hsa-miR-30d-3p
- hsa-miR-3166
- hsa-miR-622
- hsa-miR-196b-3p
- hsa-miR-505-3p

microRNA set: MARS
